Organism: Pseudomonas putida KT2440
Source: iModulonDB, dataset precise321
Method: independent component analysis of an RNA expression compendium
Expression variance explained: 0.78%

Member genes:
- cbcV (PP_0294): choline / betaine / carnitine ABC transporter - ATP binding subunit [Amino acid transport and metabolism]
- cbcW (PP_0295): choline / betaine / carnitine ABC transporter - membrane subunit [Inorganic ion transport and metabolism]
- cbcX (PP_0296): choline / betaine / carnitine ABC transporter - substrate binding protein [Amino acid transport and metabolism]
- tdcG-I (PP_0297): L-serine dehydratase [Amino acid transport and metabolism]
- PP_0308: putative dipeptidase [Amino acid transport and metabolism]
- PP_0309: conserved protein of unknown function [Function unknown]
- dgcA (PP_0310): putative dimethylglycine dehydrogenase subunit [Energy production and conversion]
- dgcB (PP_0311): putative dimethylglycine dehydrogenase subunit [Energy production and conversion]
- PP_0312: electron transfer flavoprotein, alpha subunit [Energy production and conversion]
- PP_0313: putative electron transfer flavoprotein beta subunit [Energy production and conversion]
- gbcA (PP_0315): putative glycine-betaine dioxygenase subunit [Inorganic ion transport and metabolism]
- gbcB (PP_0316): putative glycine-betaine dioxygenase subunit [Energy production and conversion]
- glyA-I (PP_0322): serine hydroxymethyltransferase [Amino acid transport and metabolism]
- soxB (PP_0323): sarcosine oxidase subunit beta [Amino acid transport and metabolism]
- soxD (PP_0324): sarcosine oxidase subunit delta [Amino acid transport and metabolism]
- soxA (PP_0325): sarcosine oxidase subunit alpha [Energy production and conversion]
- soxG (PP_0326): sarcosine oxidase subunit gamma [Amino acid transport and metabolism]
- fdhA (PP_0328): formaldehyde dehydrogenase [Energy production and conversion]
- PP_0708: putative Betaine-aldehyde dehydrogenase [Energy production and conversion]
- PP_0709: Transporter, NCS1 nucleoside transporter family [Inorganic ion transport and metabolism]
- PP_0710: conserved protein of unknown function [Function unknown]
- PP_0895: conserved protein of unknown function [Transcription]
- PP_0896: Carbon-nitrogen hydrolase family protein [Function unknown]
- betX (PP_1741): choline / betaine / carnitine ABC transporter - substrate binding protein BetX [Amino acid transport and metabolism]
- PP_2183: putative Formate dehydrogenase, gamma subunit [Energy production and conversion]
- PP_2185: putative Formate dehydrogenase, alpha subunit [Energy production and conversion]
- csiD (PP_2909): carbon starvation induced protein [Energy production and conversion]
- PP_3657: P-nitrobenzoate reductase NfnB [Energy production and conversion]
- aroP-II (PP_4495): aromatic amino acid transport protein [Amino acid transport and metabolism]
- PP_4523: putative Agmatinase [Amino acid transport and metabolism]
- hmgC (PP_4619): Maleylacetoacetate isomerase [Carbohydrate transport and metabolism]
- hmgB (PP_4620): Fumarylacetoacetase [Secondary metabolites biosynthesis, transport, and catabolism]
- PP_4665: conserved protein of unknown function [Function unknown]
- gabP-V (PP_4756): gamma-aminobutyrate permease [Amino acid transport and metabolism]
- putP (PP_4946): sodium/L-proline transporter [Amino acid transport and metabolism]
- putA (PP_4947): proline dehydrogenase/1-pyrroline-5-carboxylate dehydrogenase [Energy production and conversion]

iModulon: GbdR iModulon
Regulator: GbdR
Function: Glycine Betaine Catabolism
Category: Stress
Overlap with the known regulon: precision 47%, recall 55%
